# membraneless organelle assembly

Organism: Homo sapiens
Source: Gene Ontology annotations
Aspect: biological process
Further genes annotated only to more specific terms: 336
Evidence codes: IDA direct assay; IEA electronic annotation; ISS sequence or structural similarity; NAS non-traceable author statement

The aggregation, arrangement and bonding together of a set of components to form a non-membrane-bounded organelle.

Genes annotated directly (17):
- ALKBH5 (alkB homolog 5, RNA demethylase): involved in, IDA PMID:37474102
- AR (androgen receptor): involved in, IDA PMID:36229685
- CAPRIN1 (cell cycle associated protein 1): involved in, IDA (part of negative regulation of translation) PMID:31439799; IDA (part of negative regulation of translation) PMID:34074792; NAS PMID:36279435
- FMR1 (fragile X messenger ribonucleoprotein 1): involved in, IDA PMID:30765518; IDA (part of negative regulation of translation) PMID:31439799
- FUS (FUS DNA/RNA binding protein): involved in, IDA PMID:38070499
- FXR1 (FMR1 autosomal homolog 1): involved in, IDA (part of positive regulation of Rho protein signal transduction) PMID:39106863; ISS; IEA; ISS PMID:35951695
- G3BP1 (G3BP stress granule assembly factor 1): involved in, NAS PMID:36279435
- G3BP2 (G3BP stress granule assembly factor 2): involved in, NAS PMID:36279435
- JMJD6 (jumonji domain containing 6, arginine demethylase and lysine hydroxylase): involved in, IEA; ISS PMID:33443146
- LIAT1 (ligand of ATE1): involved in, ISS PMID:33443146
- LSM14B (LSM family member 14B): involved in, ISS; IEA
- PSPC1 (paraspeckle component 1): involved in, IDA PMID:22416126
- SQSTM1 (sequestosome 1): involved in, IDA PMID:29343546; IDA PMID:29507397; IDA PMID:31857589; IDA PMID:37802024; 1 more
- SYT1 (synaptotagmin 1): involved in, IEA
- WNK1 (WNK lysine deficient protein kinase 1): involved in, IDA PMID:36318922
- WNK3 (WNK lysine deficient protein kinase 3): involved in, IDA PMID:36318922
- ZAR1 (zygote arrest 1): involved in, ISS; ISS PMID:36264786

Complexes and other annotated entities (2):
- CAPRIN1-G3BP1, stress granules assembly regulating complex: involved in, NAS PMID:36279435
- CAPRIN1-G3BP2, stress granules assembly regulating complex: involved in, NAS PMID:36279435

Identifier: GO:0140694
Synonyms: non-membrane-bounded organelle assembly; non-membrane-bounded organelle formation; non-membrane-enclosed organelle assembly; non-membrane-enclosed organelle formation
Parent terms: is a organelle assembly
Child terms with annotated genes: septin ring assembly (2); myofibril assembly (63); P-body assembly (13); cytoplasmic stress granule assembly (27); ribosome assembly (67); spindle assembly (95); kinetochore assembly (29); centriole assembly (33); lipid droplet formation (17); terminal web assembly (2)
